mannosyl-oligosaccharide 1,2-alpha-mannosidase activity
Candida dubliniensis CD36, Gene Ontology annotations

Catalysis of the hydrolysis of the terminal (1->2)-linked alpha-D-mannose residues in an oligo-mannose oligosaccharide.

Identifier: GO:0004571
Parent terms: is a mannosyl-oligosaccharide mannosidase activity
Aspect: molecular function
Evidence codes: IEA electronic annotation

Genes annotated directly (1):
- AMS1 (alpha-mannosidase): enables, IEA
